# craniosynostosis 2

Organism: Xenopus tropicalis
Source: Alliance of Genome Resources disease annotations
Evidence codes: IEA electronic annotation

A craniosynostosis characterized by a highly variable craniosynostosis with frontal bossing, turribrachycephaly and cloverleaf skull anomaly that has material basis in heterozygous mutation in the MSX2 gene on chromosome 5q35.

Associated genes (1):
- msx2 (msh homeobox 2): implicated via orthology, IEA based on MSX2 (Hsa)

Identifier: DOID:0061009
Synonyms: craniosynostosis, Boston-type; craniosynostosis, type 2; craniosynostosis, Warman-type; CRS2; CSB; Warman-Mulliken-Hayward syndrome
Parent terms: is a autosomal dominant disease; is a visual epilepsy; is a syndrome; is a craniosynostosis
